GO term: motor behavior
Species: Danio rerio
Database: Gene Ontology annotations
Description: The specific neuromuscular movement of a single organism in response to external or internal stimuli.
Identifier: GO:0061744
Parent terms: is a behavior
Child terms with annotated genes: psychomotor behavior (1)
Aspect: biological process
Evidence codes: IMP mutant phenotype

Genes annotated directly (3):
- abcd1 (ATP binding cassette subfamily D member 1): involved in, IMP PMID:28911205
- npc2.1 (NPC intracellular cholesterol transporter 2, tandem duplicate 1): acts upstream of or within, IMP PMID:33986646
- wfs1b (Wolfram syndrome 1b (wolframin)): acts upstream of or within, IMP PMID:34650143

Further genes annotated to more specific terms (1):
- necab2 (N-terminal EF-hand calcium binding protein 2)
